Disease: Distal anoctaminopathy
Species: Homo sapiens
Database: Orphanet rare diseases and associated genes
Description: Distal anoctaminopathy is a rare, autosomal recessive distal myopathy characterized by early adult-onset, slowly progressive, often asymmetrical, lower limb muscle weakness initially affecting the calves (with relative anterior muscle sparing) and later proximal muscle involvement, as well as highly elevated creatine kinase (CK) serum levels.
Identifier: ORPHA:399096
Parent terms: is a Autosomal recessive distal myopathy

Associated genes (1):
- ANO5 (anoctamin 5): disease-causing germline mutation(s), PMID:22980764
